Relations of Homo sapiens WDR55 in curated interaction databases, through Pathway Commons

WDR55 interacts with AP3D1 (BioGRID) [PMID 33961781]; AP3S1 (BioGRID) [PMID 33961781]; B4GALT2 (BioGRID) [PMID 33961781]; BOP1 (IntAct/BioGRID) [PMID 28514442, 33961781]; BRD4 (BioGRID) [PMID 32416067]; C19orf33 (BioGRID) [PMID 35831314]; CC2D2A (IntAct/BioGRID) [PMID 26638075]; CCT3 (BioGRID) [PMID 35271311]; CCT4 (BioGRID) [PMID 35271311]; CCT6A (BioGRID) [PMID 35271311]; CCT7 (BioGRID) [PMID 35271311]; CCT8 (BioGRID) [PMID 35271311]; CRYAA (BioGRID) [PMID 24453475]; CSNK2A1 (IntAct/BioGRID) [PMID 22113938]; DCPS (BioGRID) [PMID 29478914]; ELAVL1 (BioGRID) [PMID 19322201]; ESR1 (IntAct/BioGRID) [PMID 31527615]; ESR2 (BioGRID) [PMID 29509190]; FOXJ2 (IntAct/BioGRID) [PMID 25609649]; FOXS1 (IntAct/BioGRID) [PMID 25609649]; FTSJ3 (IntAct/BioGRID) [PMID 28514442, 33961781]; H3C1 (IntAct/BioGRID) [PMID 29568061]; H3C10 (IntAct/BioGRID) [PMID 29568061]; H3C11 (IntAct/BioGRID) [PMID 29568061]; H3C12 (IntAct/BioGRID) [PMID 29568061].
WDR55 interacts with H3C2 (IntAct/BioGRID) [PMID 29568061]; H3C3 (IntAct/BioGRID) [PMID 29568061]; H3C4 (IntAct/BioGRID) [PMID 29568061]; H3C6 (IntAct/BioGRID) [PMID 29568061]; H3C7 (IntAct/BioGRID) [PMID 29568061]; H3C8 (IntAct/BioGRID) [PMID 29568061]; HLA-A (IntAct) [PMID 34591642]; JPH1 (IntAct/BioGRID) [PMID 28514442]; KLHDC3 (IntAct/BioGRID) [PMID 28514442, 33961781]; LENG8 (IntAct/BioGRID) [PMID 28514442]; LRRFIP1 (BioGRID) [PMID 35831314]; MCMBP (IntAct/BioGRID) [PMID 28514442, 33961781]; MILR1 (BioGRID) [PMID 33961781]; MLF2 (IntAct) [PMID 25036637]; MOV10 (BioGRID) [PMID 22658674]; NCAPH2 (IntAct/BioGRID) [PMID 28514442, 33961781]; NEPRO (BioGRID) [PMID 24981860]; NOC3L (IntAct/BioGRID) [PMID 28514442, 33961781]; NOL7 (BioGRID) [PMID 24981860]; NPM1 (BioGRID) [PMID 33961781]; NPM3 (IntAct/BioGRID) [PMID 24981860]; NUPR1 (BioGRID) [PMID 32780723]; NXF1 (BioGRID) [PMID 22658674]; OGT (BioGRID) [PMID 32994395]; PDIA4 (BioGRID) [PMID 35831314].
WDR55 interacts with PES1 (IntAct/BioGRID) [PMID 28514442, 33961781]; PLEKHA4 (BioGRID) [PMID 31091453]; PPP4R2 (BioGRID) [PMID 26344197]; RAF1 (BioGRID) [PMID 36244648]; RARA (BioGRID) [PMID 33961781]; RB1 (IntAct) [PMID 34591642]; RC3H1 (BioGRID) [PMID 30209976]; REXO5 (IntAct/BioGRID) [PMID 28514442, 33961781]; RPL19 (BioGRID) [PMID 33961781]; RPL3 (IntAct/BioGRID) [PMID 28514442]; RPL7L1 (IntAct/BioGRID) [PMID 28514442, 33961781]; SBF1 (IntAct/BioGRID) [PMID 25659891, 27880917]; SCML1 (BioGRID) [PMID 24981860]; SRPK1 (IntAct/BioGRID) [PMID 23602568]; SYT2 (BioGRID) [PMID 33961781]; TEX10 (BioGRID) [PMID 24981860]; TRIM67 (BioGRID) [PMID 36215168]; UBXN6 (BioGRID) [PMID 33961781]; WDR12 (IntAct/BioGRID) [PMID 28514442, 33961781]; XPO1 (BioGRID) [PMID 26673895]; ZNG1C (IntAct/BioGRID) [PMID 28514442, 33961781].